# negative regulation of lamellocyte differentiation

Organism: Drosophila melanogaster
Source: Gene Ontology annotations
Aspect: biological process
Evidence codes: IMP mutant phenotype; TAS traceable author statement

Any process that stops, prevents, or reduces the frequency, rate or extent of lamellocyte differentiation. Lamellocytes differentiate massively in the lymph glands after parasitization and are large flat cells devoted to encapsulation of invaders too large to be phagocytosed by plasmatocytes.

Genes annotated directly (9):
- He (Hemese): involved in, TAS PMID:14602069
- neur (neuralized): involved in, IMP PMID:24318532
- heix (heixuedian): involved in, IMP PMID:25530181
- N (Notch): involved in, IMP PMID:24318532
- lwr (lesswright): involved in, IMP PMID:16248995
- Ser (Serrate): involved in, IMP PMID:24318532
- cher (cheerio): involved in, IMP PMID:16616709
- CSN5 (COP9 signalosome subunit 5): involved in, IMP PMID:17295838
- Pten (Phosphatase and tensin homolog): involved in, IMP PMID:22510984

Identifier: GO:0035204
Synonyms: down regulation of lamellocyte differentiation; down-regulation of lamellocyte differentiation; downregulation of lamellocyte differentiation
Parent terms: is a regulation of lamellocyte differentiation; is a negative regulation of hemocyte differentiation
Regulates: negatively regulates lamellocyte differentiation
